Organism: Homo sapiens
Source: Gene Ontology annotations
Aspect: molecular function
Evidence codes: IDA direct assay; IEA electronic annotation

Genes annotated directly (3):
- PDZD8 (PDZ domain containing 8): enables, IDA PMID:31636202; IDA PMID:32686675; IDA PMID:33912962; IEA
- VAPA (VAMP associated protein A): enables, IDA PMID:33124732; IDA (part of regulation of cholesterol transport; occurs in endoplasmic reticulum-endosome membrane contact site; has input STARD3; directly positively regulates cholesterol transfer activity) PMID:41741634
- ZFYVE27 (zinc finger FYVE-type containing 27): enables, IDA PMID:25855459; IDA PMID:32686675; IEA

GO term: endoplasmic reticulum-endosome tether activity
The binding activity of a molecule that brings together an endosome membrane and an ER membrane either via membrane lipid binding or by interacting with an endosome protein, to establish and facilitate organelle exchange.
Identifier: GO:0170016
Parent terms: is a endoplasmic reticulum-organelle membrane tether activity
